increased renal hamartoma incidence
Mus musculus, Mouse Genome Informatics, Mammalian Phenotype annotations of single-gene genotypes

greater than the expected number of a benign formation of a mass of tissue of disproportionate size and distribution in the kidney, occurring in a specific population in a given time period; hamartomas are typically composed of an overgrowth of mature cells and tissues that normally occur in this tissue

Identifier: MP:0003602
Parent terms: is a increased kidney tumor incidence; is a increased hamartoma incidence

Genes whose perturbation gives this phenotype (1):
- Pkd1 (polycystin 1, transient receptor potential channel interacting): Pkd1<tm1.1Pcha>/Pkd1<tm1.1Pcha> PMID:23064367
